Cell type: Natural killer cell, Undefined, Melanoma
Species: Mus musculus
Database: CellMarker 2.0
Cell Ontology: CL:0000623
Papers: Low-dose targeted radionuclide therapy renders immunologically cold tumors responsive to immune checkpoint blockade. Science translational medicine 2021 (PMID 34261797)
Tissue: Undefined
Condition: Melanoma

Marker genes (1):
- Klrb1c (killer cell lectin-like receptor subfamily B member 1C): reported as NK1.1; experiment (PMID 34261797)
